Organism: Homo sapiens
Source: miEAA, GO Annotations mature

microRNAs (1):
- hsa-miR-133a-3p

microRNA set: negative regulation of adenylate cyclase-activating adrenergic receptor signaling pathway involved in heart process (GO:0140199)
